Organism: Homo sapiens
Source: ChEA3 tissue library, other lower GI
Content: genes co-expressed with the factor in samples of this tissue

Co-expressed genes (300):
RP3-468K18.6, OSTCP1, RP11-562I5.2, VN1R83P, RP11-562I5.1, TRIM60P18, RP11-724O16.1, RP11-258C19.4, RP13-210D15.8, RP11-397J20.1, VPS26A, PCNP, RP11-611L7.2, ZNF878, BMS1P16, RP11-255H23.5, CTD-2623N2.3, CTD-2561J22.2, CATSPERE, SMIM17, RANP4, RP11-242D8.2, RP11-110I1.5, VN1R81P, RP11-517P14.7,
RP4-800G7.3, ERVFRD-3, YAP1, RP11-458F8.1, ZNF726, RP11-326C3.16, RAD23B, AC069282.6, ZBTB6, BNIP3P17, ACTR2, BBS10, NOXRED1, NXT2, AC008746.5, SPCS3, DCD, AC008914.1, RP11-686D22.3, RP11-478C6.6, PURB, GOLGA8J, DENR, ZRANB2, IPO7,
TMEM263, GTF2A1, OCLM, ZFP2, RP11-390G14.1, ZNF816-ZNF321P, DDX6, RP11-1365D11.1, IFT80, RP11-382D8.3, TSLIG3B, CTD-2062F14.2, ZNF770, RP1-7G5.5, FAM199X, LRRC39, CTAGE7P, GOLGA8CP, ZNF670, CTD-2331H12.5, RP11-463D19.2, TRA2A, MTND6P21, RIMOC1, ARL13A,
UBE2K, ZBTB26, RAB5A, SLC22A16, CALM2P2, GOLT1B, TTC14, TLCD4-RWDD3, RP11-488L18.4, FCF1P2, SYNCRIP, ELOCP19, AC073415.2, RP11-797H7.1, TIGD7, FAM76B, DSCC1, CGGBP1, SLC25A36, FMR1, BMI1, AC087350.1, AC079753.4, UBE2E1, SEPTIN14,
OOSP1P2, MTATP6P26, PPP1CB, UFM1, RP11-210N13.1, CCNJ, CTC-471J1.10, HNRNPA3, YWHAZP4, EIF1AX, GTF2H2C_2, TMEM123, C18orf54, DCAF17, SEC63, JRKL, RP11-814E24.3, PAIP1P1, CTC-493P15.2, EIF3EP1, ZNF449, MBLAC2, TAS2R20, UBE2FP3, RP11-30L15.4,
SLC68A2P, MTND5P28, RP3-382I10.7, B3GALNT1, CBFB, STAM2, PTGES3P2, DPY19L2P4, SET, IGIP, FGFR1OP2, SFPQ, NDFIP1, SPATA2P1, AL109927.1, MSTN, AP1S2, ZNF326, TMEM167A, TRUB1, SOCS4, TMEM167B, RP11-678L1.1, MICU2, RNF146,
ZNF572, SRSF10, RP11-573M3.3, RP11-603J24.9, RFXAP, CTA-246H3.11, TRAPPC6B, CDC42, MT-ATP8, LYSMD3, ZBTB33, POLR2KP1, IKZF5, TRMT13, TMED10, POLI, SGPP1, CHORDC1, SCML2P2, RP11-521C10.1, FBXO11, MTX3, SCOC, MAGOH2P, PRPS1P2,
CYYR1, RP11-526D8.11, UBE2Q2, RRM2B, MIS12, IMPG1, RP11-585F1.6, NHS, DCUN1D4, PTGES3, CTD-2542C24.14, FGF8, LRRC70, ZNF833P, ATG4C, NMD3P1, RP11-454L9.2, RUMY4, RP11-365F18.6, SAR1A, ZNF117, TAF1A, EFCAB7, NFYB, ZFP69,
CCDC82, MTPN, AACSP1, ZBED8, PATE2, EMC2, OR10AE1P, RANBP6, QKI, ALG6, MYSM1, ATP5PBP5, COPS2, ZNF25, AC007000.10, EIF4EP1, ERGIC2, TEX30, CBX3P2, CHIC1, C2orf66, SNRPGP14, RP1-39G22.4, PAX6, HNRNPH1,
PPP6C, ZDHHC17, AL138706.1, GXYLT1, VAMP4, SUMO2P19, MYBL1, GNPDA2, PSMD12, RP11-728K20.1, YIPF6, BIVM, RWDD4, MATN3, UBE2D1, RP11-155G14.5, GMFB, BCLAF1, SPATA9, BNIP3P39, EPM2AIP1, MZT1, CUL5, ZNF92, ZNF781,
SYPL1, RP11-64D22.1, CYCSP34, PEX3, FAM13B, ORMDL1, BCAS2, ARL15, HTR1F, SPATA31H1, FASTKD3, ELOVL4, PCMTD2, TAS2R10, MSANTD3-TMEFF1, TMX3, PRPF40A, GPR135, SMIM13, CAPZA1, ZNF354C, DCK, ERI1, MTND5P1, RPL31P52,
PP2D1, HAT1, INTS2, CTD-3105H18.4, SPIN3, DYNLT2, PAN3, RP11-474D14.2, GTF2IP9, PJVK, TAF13, SETP17, CCDC117, ETAA1, UHMK1, SLC25A40, HNRNPA3P12, KPNA3, ZNF182, SNRNP48, MANEA, PMP2, SNX16, GOPC, ZNF354A

Transcription factor: FOXD4L5 (forkhead box D4 like 5)
